Organism: Homo sapiens
Source: Harmonizome dataset COMPARTMENTS Curated Protein Localization Evidence Scores (part 2 of 2)
Set type: cellular component
Association: protein-cellular component associations by integrating evidence from manual literature curation
Measurement: association by literature curation

Genes, continued:
MAPK1, CTC1, SHISA9, NASP, HCLS1, KIF3B, KIF3A, DIAPH1, ATP6V1E1, SARM1, MRPS12, MRPS11, APOC4, APOC2, APOC3, APOC1, B9D1, OSM, TMED3, SRA1, CTBP1, CTBP2, GTF3C1, GTF3C6, GTF3C5,
GTF3C4, EEF1D, ADAM8, WASH6P, INHA, SEBOX, PTF1A, MKRN3, TMEM67, ZFPM1, NOP14, DHX15, RPP40, NOX1, AHR, TADA2B, KIF9, AP3M2, CEP250, RB1, MAT2A, GUCY1B1, FTH1, PIH1D1, KLHL2,
TCTN2, TCTN1, UBQLN1, SNTA1, ULK1, BMAL1, ZNRF2, MYBBP1A, PSMD5, NACA3P, RABGGTB, RABGGTA, YEATS2, HDAC4, CTNNA1, TOMM40, NLRC4, KCNA6, STT3B, STT3A, RAD21L1, HBE1, SUPT20H, AKIRIN2, DYNC1LI2,
PKD2, KCNK6, KCNK1, GTF2F1, H3-3B, H3-3A, GFI1B, CTNNBIP1, RABGAP1, FOXH1, KRT2, KRT8, APOD, APOE, APOB, APOM, APOH, NUFIP2, NUFIP1, MRPL40, HP, IL13RA1, LMNB1, ZNHIT6, DES,
ACD, KRT17, KRT15, KRT19, SPATS2L, KCNC1, KCNC3, GRIA3, GNG3, ACVR2A, ACVR2B, CYBB, CYBA, KPNA5, KPNA4, KPNA3, KPNA1, PDCD7, ARFGEF2, ELANE, ACLY, EIF4E3, ACTR1B, ACTR1A, SMNDC1,
PTPA, UBE4A, TBCD, TBCC, PSMB10, H3C2, H3C3, H3C1, H3C7, H3C8, H3C4, H3C6, H3C12, H3C10, H3C11, CDH2, MAEL, FBLL1, DDX4, SCN3B, IPO7, IPO4, IPO5, RAD21, AP1S2,
GHR, NOP58, NOP56, JUP, NPAS2, SNRNP48, PURB, PURA, IGHMBP2, TIMM10B, H2AC25, FGF13, VCAM1, KCNJ11, KCNJ14, PUM2, APOL1, CETP, PARP1, BCAS3, CACNA2D4, PIK3R6, PIK3R5, PIK3R1, SLC51A,
SLC51B, TOMM40L, GATAD2B, KCNH4, KCNH1, KCNH2, PRKAR1A, TIMM50, HLA-DMA, SYNRG, CCNK, NCKAP1, POT1, GSTP1, AP4M1, SDHA, SDHB, SDHD, SMG6, TOMM7, GLMN, KIF18B, ATP6V1C1, CNST, TTF2,
POU5F1, PGM5, FAF2, CDC20, PXN, GNB2, GTF2A1, GTF2A2, RP1, SGIP1, LPA, KIF1B, COPB1, MKS1, TRIM71, MICU2, MICU1, NEFM, HAX1, SSPN, APOA1, CIRBP, DBT, MED6, AXIN2,
CD34, TOPORS, FXYD2, OGFOD1, PRPF18, HIGD1A, EIF2S1, EIF2S2, PPP4R1, MAP3K7, IGHA2, IGHA1, TP53, IL23A, FBXL4, TOMM22, SGCG, SGCA, SGCZ, LHX1, APPBP2, CLCF1, ANG, OSMR, ABCA7,
SCN8A, DERL1, THEMIS, INTS2, INTS1, INTS7, INTS6, INTS5, INTS4, INTS9, INTS8, MYL6, MYL5, MYL2, MYL3, MYL1, MYL9, MPP7, SNTG1, SNTG2, CHRNB1, CHRNB3, PLXNA3, PLXNA2, PLXNA1,
PLXNA4, ATP5MC3, ATP5MC2, CSNK2A1, ATP1A2, DPYSL3, API5, HLA-DPA1, VCP, CPLX1, MRPL23, CHML, MYO1B, JCHAIN, DR1, TERF2, CHD3, CHD5, CAPG, PRDM16, REPIN1, IL6ST, DBNL, CFAP263, CDK12,
CDK13, BFSP2, BFSP1, HLA-DRB1, FN1, IL6R, PRKAA1, SPEN, TIMM8B, AGFG1, HBD, HBZ, TUSC3, STX5, KIF22, NECAP2, COPG1, GTPBP1, TRIM40, IGHM, MCU, MDM2, TIMM9, KCNE2, KCNE1,
KCNE5, C1QB, SERPINF2, MYL6B, CD74, PPP2R3B, TMEM216, TGFBR2, TGFBR1, TDRKH, TDRD9, TDRD1, TDRD6, TDRD5, EIF4G3, EIF4G1, CACNB2, CACNB1, CACNG1, SNRNP25, INA, CD2BP2, NAA16, NAA10, PDE3B,
H2BC1, HENMT1, SDCBP, TOMM70, NXT1, ESPN, SCN5A, MRE11, VAMP7, MYOM1, FBXO2, TAL1, CORO1B, MID2, MID1, CC2D2A, ASPH, UBE2V2, ATP1B2, ATP1B3, ATP1B1, SEC61B, GRIA2, GRIA1, EML2,
EML1, HLA-DPB1, RPP38, RPP30, GCSH, STAU1, DNALI1, GFAP, APOA4, APOA2, CACNA1H, CACNA1B, CACNA1E, SLBP, HIF1A, ABCF2, PAX2, KCNJ3, KCNJ2, KCNJ1, KCNJ6, KCNJ5, KCNJ4, KCNJ8, ATP5MK,
NCOR2, CACNG5, LMO2, GJB1, GJB2, ATG13, BCS1L, MRPL55, MRPL52, PPP1R10, MYBPC3, USF1, CCNB1, TCF7L2, TCHP, NCF2, KCNB2, CNTNAP2, GABBR2, SOX17, TNK2, ZDHHC9, HES6, KPNB1, PKP1,
NOXO1, PON1, CRB2, ADRB2, FGL1, FGL2, EPS8L1, EPS8L2, NANOS3, NANOS2, NUP50, NUP54, PCYOX1, MOCS2, ATP5MJ, RHOQ, BSND, CLU, SCN2A, ASF1A, ASF1B, CEP63, RNH1, BMF, BNIP1,
CHRND, CHRNE, CDH1, TERF2IP, MYL11, RAE1, WIPI2, ATP6V1A, CYB5R3, TGFBR3, SOX2, INHBA, ABCC8, ABCC9, GOLGA7, TIMM23, COX4I2, ODAD1, SIX1, GJA1, GJA5, GJA8, ZMAT5, CISD2, EIF2AK4,
TIMM17B, TIMM17A, PIGA, PIGK, SAP18, NHP2, AKAP6, AKAP9, GOSR1, ERBB2, DPF3, DPF1, CLTB, HHEX, PRKAG1, PRKAG2, DNAI2, OR2A4, E2F1, U2AF2, GTF3C3, GTF3C2, IL12RB1, ATP6AP1, RBBP8,
NARF, TENT2, CDC6, MTNR1A, TINF2, EIF4A2, KCNC4, CACNA1G, MBD3, MBD2, LCAT, PYDC1, CRLF1, AGL, ERI1, HPR, UTP20, CLIP2, KCNG2, GAS2, SCN10A, WASHC2A, SH3PXD2B, CD79A, CATSPER4,
CATSPER1, CATSPER2, CATSPER3, CATSPERD, CATSPERG, GRB7, ATP12A, TMEM231, SUMO1, HCN2, TMEM17, HLA-DRA, CDK6, KAT14, PHKA2, IL6, RB1CC1, ARID4A, UBXN7, UBXN1, HBQ1, BAZ2A, GDF11, MYH11, MYH14,
LEF1, IVNS1ABP, RANBP9, CAPRIN2, CAPRIN1, GUCY1A1, TIMM13, FAM186B, MYOG, PIWIL4, PIWIL2, PIWIL1, PSME2, PSME3, PSME1, EXOC3L1, CDKN2A, CACNG2, CACNG4, ID2, NR0B1, RRBP1, BAK1, CNTFR, SASH1,
BCKDHA, C7, NFKBIA, SRPRA, POLR1G, MSH3, COPA, COPE, PALLD, NOXA1, DAD1, ASZ1, POP7, KIFAP3, MBIP, STRN3, MVB12B, MVB12A, AIMP1, OSTC, MRPS35, SNUPN, GATA1, CCND3, DYNLRB2,
DYNLRB1, C1QA, CLOCK, KCND3, MAGI2, THBS1, AP1G1, ACTL6B, HSPA2, PPP2R2D, TTK, RPN1, RPN2, NUTF2, CATSPERB, VDAC1, ADRB3, ATG3, SNRNP35, ANO6, SLC1A4, RSPH4A, MCUB, CNIH3, CNIH2,
ADD2, ADD1, KRT80, STX16, HEY2, SUMO3, KCNQ5, KCNQ2, KCNQ3, KCNQ1, PLN, LDB1, ATP5MC1, MYH3, MYH4, PHF10, SUGT1, CAPN3, ZCRB1, RNF144B, LAT, TBCE, SNU13, TUBGCP2, HPS5,
HPS4, HPS6, HPS1, HPS3, SUDS3, EIF4H, EIF4B, HAT1, NHLH2, NIN, PDE4D, BET1L, IGKV3-20, CRTAP, CPEB1, HLA-DQB1, HLA-DQB3, RPL36AL, NICN1, KRR1, IFT81, IFT88, H2BC26, PCNT, TGS1,
U2AF1L4, RPL13AP3, GAS2L3, KRTAP26-1, KRT39, KRT32, KRT35, KRT34, KRT37, KRT36, MACROH2A2, NUP188, HFE, GPR142, HLA-B, HLA-G, HLA-F, IFT70A, IFT70B, IFT46, MAP1LC3B2, KRT33B, KRT33A, MYO19, CALR,
CSF1R, MYH7B, MRPS5, LSM5, SREK1, HNRNPA0, EMD, UBA2, MYO15A, TP63, USP14, IFFO1, KLC3, KLC4, NUDC, KIFC2, KIFC3, KIFC1, RUSC1, PPIB, TPPP3, GLRB, RBM25, RBM28, TXNL1,
DCTN6, DCTN5, RPS4Y2, LRP6, STIM1, C8B, C8G, PTPN20, HLA-DQA1, HLA-DQA2, MSR1, CHRNA1, IGF1, KRTAP17-1, KIF16B, WBP4, MRPL14, MRPL16, MRPL17, MRPL19, NSA2, RMDN2, RMDN1, PCBP4, MTUS2,
VTI1A, TEKT1, TEKT3, TEKT2, TEKT5, TEKT4, KCNN4, NUP155, KCNT2, KIF3C, GABRR1, GABRR2, GABRR3, CBX5, MRPS10, H4C7, BUD13, POLR3K, TNP2, PRM1, PRM3, PRM2, WDR47, KIF21A, TPGS2,
TPGS1, NUP210, UBE3C, UBE3A, KRT222, DYNC2LI1, KIF6, KIF7, POM121, KIF21B, ULK2, ULK3, KRT38, C2orf15, KRTAP20-3, KRTAP20-4, SYNC, RARG, GABRB1, GABRB3, DNAH14, DNAH10, DNAH12, TUBA8, B2M,
MYO3B, RBMXL2, MR1, RFX3, IGFBP3, IGFBP5, CLIC6, CLIC4, CLIC5, CLIC2, CLIC3, CLIC1, KRTAP19-2, KRTAP19-3, KRTAP19-1, KRTAP19-6, KRTAP19-7, KRTAP19-4, KRTAP19-5, KRTAP19-8, PKD1, GNA14, GNA12, GNA13, GNA11,
H3-5, MYOD1, BIN1, LRRC49, KRT9, H2AZ2, H2AX, H2AZ1, H2AJ, EIF5A2, APOF, APOO, MRPL46, MRPL44, MRPS27, MRPS25, MRPS23, KRTAP21-3, KRTAP21-2, KRTAP6-3, TTYH1, TTYH2, TTYH3, DMAC2L, GABRP,
KRT12, GABRE, GABRD, GNG2, DIABLO, KRTAP25-1, PBXIP1, HDLBP, LSR, KIF4B, UTP11, ARPC4, TBCB, TBCA, BCKDK, DISC1, HLA-C, HLA-E, BOD1, PIK3C2B, PIK3C2A, PIK3C2G, MYBPH, STARD9, USP39,
KIF26A, KIF26B, NOS1, LCP1, H3-4, CEP170, TUBAL3, REEP3, REEP4, IFT38, RPS6KL1, CLCNKA, CLCNKB, INVS, DLG4, GABRG3, GABRG2, GABRG1, TUBD1, GRIK1, GRIK2, GRIK3, GRIK4, GRIK5, GLRA1,
POLR1F, KRTAP8-1, USH2A, PMS1, PMS2, IFT54, KRT40, DNAH6, DNAH5, DNAH9, HNRNPUL1, IFT52, IFT57, LPL, KIF17, KIF12, KIF1A, KIF1C, TCF4, TCF7, KRTAP13-4, KRTAP13-1, KRTAP13-2, KRTAP13-3, FXYD3,
FXYD1, TRAF2, TRAF3, TRAF5, METTL17, POLR1D, POLR1E, KRTAP20-2, KRTAP20-1, ENG, SUGP1, TOP2B, ECPAS, DNAH11, SPAG6, GABARAP, KCNU1, MYL4, TSNARE1, POLR1H, ZRSR2P1, ATP2A1, IFT80, CLCN2, CLCN1,
MRPL24, MRPL21, MYO1H, MYO1G, MYO1D, LGALS3, MYO16, MYO10, RPL37AP8, MID1IP1, RASSF3, RASSF5, GRIN2C, GRIN2D, HLA-DRB3, HLA-DRB4, HLA-DRB5, MRPS34, GNAQ, GNAZ, GNAL, H2BC18, BIRC2, NUDCD2, STX8,
STX3, STX7, KIF2B, KIF25, KIF27, APOBR, TTLL1, TTLL9, TTLL8, TRDN, GLRA3, GLRA2, GLRA4, YKT6, GNAO1, GNAT1, SAMM50, IRS1, PPP1R8, H2BC5, H2BC12, H3C13, H3C14, H3C15, SCAF8,
RPL39P5, CYLD, MYOM2, WASF1, WASF2, FSD1, LDLRAP1, IMP3, IMP4, GABRA5, GABRA4, GABRA6, GABRA1, GABRA3, GABRA2, EML3, EML6, EML4, EML5, TUBB1, CLCC1, ASB14, HNRNPA1L2, CFAP20, RCSD1,
IFT172, GPIHBP1, EHHADH, KATNAL1, KATNAL2, ATG12, MRPL54, MRPL50, MRPL53, MYBPC2, MYBPC1, TCF7L1, CASP4, KRT28, KRT23, KRT26, KRT27, KRT24, KRT25, KRTAP21-1, PKP2, LSM7, LSM1, IFT74, H2AC17,
H2AC16, H2AC13, H2AC12, H2AC15, H2AC14, H2AC8, H2AC7, H2AC11, H2AC1, H2AC6, H2AC4, HEATR1, KRTAP27-1, MRPL45, SLC26A6, POM121C, TP73, UHMK1, RP1L1, POLA2, SEPTIN7, SEPTIN6, SEPTIN2, MYO7B, RBM17,
H2BW2, P3H1, STAU2, RPL22L1, DNM1, DNM3, RAD23A, H2AC18, H2AC19, PUF60, AKAP17A, MLH3, MLH1, TUBE1, SPAG17, ATP6V1B1, ERBB3, SHC1, H2BW1, LSM14B, DNAI1, LIPC, FEZ1, GABRB2, NKX2-5,
GNAI2, GNAI3, GNAI1, POMP, IFT27, IFT20, RC3H1, MAP1LC3A, MAP1LC3C, MAP1LC3B, NEXMIF, TUBA3C, TUBA3E, TUBA3D, FIGN, DDX19A, PIK3C3, CD40, MRPL4, MRPL2, KRTAP22-1, KRTAP22-2, PA2G4, STXBP5, NINL,
KRTAP23-1, MYH15, RPS10P5, NAV1, PCBP2, PCBP3, PCBP1, LZTS2, KCNT1, GABARAPL1, GABARAPL3, DVL1, NUP58, ATP2B4, SORL1, PIK3CB, MRPL33, MRPL38, SAA4, SAA2, SAA1, CEP57L1, KRTAP6-2, KRTAP6-1, BCKDHB,
C9, C6, C5, KRTAP15-1, DNAL4, DYNLT2, RPS26P11, H2AC21, H2AC20, HNRNPLL, BEST3, BEST2, BEST1, BEST4, POP4, MYO18A, PTK2B, CSF1, RPL7L1, TUBA4B, CARMIL1, MRPS30, PRPF38A, PRPF38B, RPS27L,
HNRNPCL1, SHROOM3, SHROOM2, SHROOM1, KIF5A, KIF5B, KIF5C, VDAC3, VDAC2, NEDD4, LMNTD1, ANO1, ANO2, GRID1, GRID2, STX10, STMN1, HTRA2, SPRY2, CEP170B, FKBP4, KIF13A, KIF13B, MYO5C, MYO5A,
COA8, PTH1R, ITGA6, ITGA7, IGF2R, PRKAR2B, ITGA2B, KRTAP2-3, KRTAP2-2, KRTAP2-1, RAD9B, RAD9A, PTPN12, PTPN11, HOXA10, KRTAP11-1, FCER1G, GGA1, GGA3, GGA2, GJC2, GJC3, GJC1, SNAP91, ZPBP,
HOXB13, SYP, IFT56, PATL2, ENO1, ENO3, ENO4, FKBP15, FBXO15, CNGB1, KRTAP1-1, KRTAP1-3, KRTAP1-4, KRTAP1-5, OTULIN, G3BP1, SHANK1, CDC37, LAMB3, GJB6, ADCY2, MEIS1, KCNA7, BHMT, KRTAP29-1,
CSNK1A1L, RIPK3, GDI1, RBPJL, RAPGEF3, KRTAP3-2, KRTAP3-3, KRTAP3-1, IGBP1, ZFP42, CATSPERE, KCTD12, KCTD16, KRTAP10-7, KRTAP10-6, KRTAP10-3, KRTAP10-2, KRTAP10-1, AIF1, EEF1A2, GCHFR, SIPA1, TAF4B, EIF4EBP1, RGS4,
RGS6, RGS7, RGS9, MRPS2, H1-6, H1-3, H1-4, H1-1, H1-5, H1-2, CAB39, GTF2H5, LHX3, YBX3, YBX2, SCN1A, GLUL, LYN, MYO15B, FERMT2, CARMIL2, IFFO2, SIGLEC15, NLGN1, YWHAB,
YWHAE, ROCK2, RRP1, DCTN4, KCNA10, NEIL2, SCN9A, KCNV2, KCNV1, TEAD3, HK3, TBX2, CHRNA9, TRAPPC1, TRAPPC3, TRAPPC5, TRAPPC4, CDCA5, ZNF335, ENO2, ZEB1, GTF2A1L, MRPL15, P2RX1, ZCCHC17,
DSP, CAPZA3, NFATC1, NFATC2, NFATC4, NRIP1, VTI1B, SH3GLB1, HELT, FOS, KRT6B, KRT6A, MS4A2, KANSL1L, RASGRP3, LRRN3, NEDD1, DAB2, COX6A1, COX6A2, MAGEE1, SNX31, ATP6V1E2, KRTCAP2, UTP14A,
HUS1B, SSR3, BECN1, CREG1, TAF7L, NPHS1, KCNF1, GAR1, EPS15L1, TCIRG1, SCN11A, EEA1, KXD1, CNTNAP1, LUC7L, KLF4, RARS1, RCOR2, SALL4, SALL1, NOX3, NOX4, HSPA1L, SCFD1, AP3M1,
ABT1, DNM1P46, AQP4, AQP2, KCNS2, KCNS3, ARNT2, HDAC7, PHKB, AP4B1, ZFAND2A, STON2, RNF111, SMAD9, PMS2P3, PMS2P5, AP2A2, BRD4, KRTAP24-1, KRTAP5-10, KRTAP5-11, KCNK2, OGDH, DAZL, GTF2F2,
RAP1A, FCF1, ATP6V0A4, ATP6V0A1, ATP6V0A2, CCM2, KRT1, SPTBN1, TFAP2D, REC8, CABP1, APBA1, MRPL47, LMNB2, KCNC2, GNG7, GNG4, GNG8, ONECUT3, HSF1, TSPAN32, RIOX2, KARS1, ACTR10, CREM,
MYL12B, MYL12A, CANX, ABHD6, AGO4, AGO3, MAPK14, DTX2P1-UPK3BP1-PMS2P11, RAPGEF4, SLC27A5, PSMB11, LIMS1, SUN3, TXNL4B, POU3F2, POU3F1, SCN3A, NR2E3, JPH2, JPH3, DLG3, AP1S3, PUS1, ETS1, JUN,
NPAS4, AP4E1, TSEN34, KRTAP10-8, KRTAP10-5, KRTAP10-4, MED31, KCNJ10, EXOC6B, VAC14, XIAP, VWC2, ATP6V0B, ATP6V0C, UQCR10, EPN2, TFDP3, TFDP2, TFDP1, SLC8A3, PORCN, PTBP2, CACNA2D2, PIK3R3, PIK3R2,
CGN, ARL6IP1, ANKRD1, BIN3, UQCRH, UQCRB, PTPN6, PSMA8, UBR2, UBR1, CCNC, TOMM6, GTF2H2C, ATP6V1C2, PPP1R3B, ANXA1, ANXA2, SSX2, MRGBP, MED12L, NXF1, HOXD12, LIN52, VPS35, KCTD8,
SCLT1, ALG11, SHISA6, FAAP100, RP9, NUP62CL, KRTAP9-8, KRTAP9-9, KRTAP9-1, KRTAP9-2, KRTAP9-3, KRTAP9-4, KRTAP9-6, KRTAP9-7, TCF12, POLG, ATP5F1EP2, EPS15, SPIN1, VWC2L, NLRP5, ASCL3, RANBP10, GPD1, GPD2,
STN1, MYRIP, TBL3, MED9, PITX1, EYA3, MAFB, RBP4, POLR1A, CTTN, CACUL1, NOCT, SNAI3, PVALB, SCIN, DEAF1, KRTAP4-8, KRTAP4-1, KRTAP4-3, KRTAP4-2, KRTAP4-5, KRTAP4-4, KRTAP4-7, KRTAP4-6, KRTAP12-1,
KRTAP12-3, KRTAP12-2, KRTAP12-4, WAC, SECISBP2, CAMK1G, SDC1, CNTN2, DGKI, RHEB, FLOT1, FLOT2, ARID5A, EXOC2, EXOC3, EXOC6, EXOC7, EXOC4, EXOC8, ZNF768, KRTAP5-4, KRTAP5-5, KRTAP5-6, KRTAP5-7, KRTAP5-1,
KRTAP5-2, KRTAP5-3, KRTAP5-8, NR4A1, CDK5R1, SLC10A2, KRTAP16-1, DNHD1, CBL, SLC22A6, FTSJ3, TPPP, PALS1, GJB7, MAP2K5, SCAP, ETV3, PRPS2, SP1, SP3, FBXL12, CREB1, DPYSL2, DENND4C, PBX2,
PBX3, PBX1, UXT, MRPL22, PTGS2, RRP1B, KRT75, KRT74, KRT77, KRT73, KRT72, KRT79, KRT78, PARD6G, PARD6B, PARD6A, LBX1, MSI2, MSI1, HBM, WWC1, NAPB, NAPA, LARP6, LARP7,
CDKN1B, PMS2P1, GNG10, GNG11, GNG12, GNG13, SEC24A, SEC24B, NECAP1, UVRAG, PFDN1, PFDN5, PFDN4, CCNE1, FERMT1, WWTR1, CRX, GPD1L, BMAL2, CSNK1E, SREBF1, PAM16, KCNIP3, KCNIP1, RPS6KA1,
RPS6KA2, GANAB, SPP2, ZPBP2, TPM4, TPM1, CCT6B, RPL26L1, ATF5, ATF4, ATF1, BSX, EPS8, TRPV4, BIRC3, EIF6, MNS1, KRTAP4-11, KRTAP4-12, PATJ, FMN1, FMN2, MYD88, TNFAIP2, REL,
CAD, VAMP3, VAMP4, HSPH1, OOEP, YWHAZ, KCNMB1, SPECC1L, ATP1B4, KHSRP, PHKG1, ORAI1, EP300, PPP4R3A, PPP4R3B, MED10, MED15, MED19, OLFM3, OLFM2, OLFM1, RAB3A, HP1BP3, LIN37, AP3D1,
CACNA1I, CACNA1A, PQBP1, PRKAB1, HADHB, HADHA, AP1M2, AP1M1, SS18, GJB3, GJB5, GJB4, SKOR1, GJA10, LUC7L3, LUC7L2, AIF1L, CPT1C, EPC2, IFT25, P4HA2, P4HA1, MRPL57, PMS2P10, AZGP1,
EEFSEC, TBX15, SLIRP, LAMC2, PDRG1, AKT1, TOMM20L, ASPM, KCNB1, MAP7D3, MAP7D2, MAP7D1, SOX12, PDLIM1, TNNI1, SEC23A, SEC23B, UGT1A6, UGT1A1, DACH1, CRB3, KRTAP10-9, FIP1L1, WHRN, UQCRFS1,
PRMT3, VEZT, ANKRD26, JUND, MOCS1, DYRK1A, SEPTIN14, DIXDC1, LRRTM4, H1-10, E2F7, H1-0, COBL, ACTG1, TRMT61A, TRMT61B, MAP9, E4F1, CHRNG, NETO1, NETO2, ECSIT, MAPRE3, MAPRE2, MED28,
SEPTIN8, SEPTIN5, SEPTIN1, SEPTIN3, ST13, AKT1S1, GCLM, GCLC, MYO7A, NUSAP1, RYR1, RYR3, SACM1L, H1-8, ATP6V0E1, ATP6V0E2, KNDC1, UQCRC2, UQCRC1, KHDRBS1, KRTAP10-12, KRTAP10-11, KRTAP10-10, GJA3, GJA4,
GJA9, MYBL2, SRSF2, PIGQ, NCBP2L, DNAJC3, NRN1, ATP6V1B2, MEP1A, ATM, PKNOX1, MED13L, PPP1R15B, PRKAG3, E2F5, E2F4, E2F3, E2F2, E2F8, RILP, ZZZ3, AP1B1, PPP2R5D, PPP2R5E, PPP2R5B,
CDX2, NKX2-1, IFT22, WDR36, TLE1, TLE6, APCS, MLPH, IRF4, PANX1, UTP23, SCN4A, CD48, KCNG1, KCNG3, KCNG4, NUBP2, GAS7, MRPL1, CD79B, VBP1, MSX1, MSX2, TAB1, MIB2,
UACA, NPNT, CDK5, RERE, DMBX1, PRKCI, PRKCZ, ILK, PI4K2A, TLR6, SSBP3, CGNL1, SNCA, ARNT, FKRP, RUNX2, TBX5, SCN7A, GJD4, GJD2, CDK5R2, EXOC3L4, EXOC3L2, GSC, CASP14,
GSN, XRN1, IDE, POLD2, GLI3, NR0B2, BARX2, SH2B2, WIPF1, PPM1A, SEPTIN11, AP3B1, AP3B2, ABHD12, ITPR1, PBRM1, GTF2E2, STON1, STON1-GTF2A1L, POP5, TIMM23B, HNF1B, POU2F3, ATP6V1G3, ATP6V1G2,
ATP6V1G1, PICALM, METAP1, MRPS31, GATA6, GATA2, FH, LAMA2, LAMA3, LAMA4, TAF1A, TAF1L, ATP4B, SHPRH, KCND1, KCND2, MAP6D1, ATP6AP1L, PPP2R2B, TTR, DAP3, SHROOM4, ASB2, DLST, TRIM32,
NEURL2, SSX2B, HUS1, CREBBP, KRT81, KRT83, KRT85, KRT86, TSEN2, RBL1, RBL2, MTF2, KCNQ4, SPCS2, SPCS3, LDB2, LIN9, SATB2, PHF19, ALX1, ALX4, SEPTIN10, HBG2, PANK1, YAP1,
PROP1, SND1, PRPSAP1, PRPSAP2, SUCLG2, SUCLG1, HBG1, CPS1, GNGT1, SIRT6, PSIP1, UHRF1, COL14A1, COL9A1, COL12A1, KMT5C, FOXC1, COL9A2, COL9A3, UHRF2, NSMF, COL8A1, COL16A1, NR1H4, DNMT3A,
NPM2, COL1A2, COL11A1, COL11A2, COL5A3, CDKN2B, COL4A6, COL4A4, COL4A3, COL4A2, COL11A2P1, COL13A1, ESCO2, TRIM28, COL5A2, COL5A1, COL2A1, COL7A1, COL4A5, HELLS, COL1A1, COL6A3, COL3A1, SUV39H2, KLHDC3,
POGZ, DFFA, DFFB, RCC1, COL15A1, LUM, MECP2, ESR1, USP3, COL4A1, PHOX2A, PHOX2B, NR1D1, NACC2, NCOA1, WBP2, ALKBH1, KLF1, RARA, EME1, H1-7, TRIM24, ANKRD2, PADI2, PRDX1,
SNAI2, RXRA, TBXT, TIPIN, GABPA, TIMELESS, PML, PAX6, SOX18, ZFP57, MUC1, SMARCAD1, NR1H3, DPF2, DNMT3B, DNMT3L, FOXD3, IRF1, GATA3, KDM4C, SPI1, SATB1, STAT1, DCN, DLX5,
DNMT1, CITED2, MIXL1, IKZF1, MEF2A, BAZ1B, SCRT2, RUNX3, PLCB1, OIP5, FAM111A, DSCC1, TMPO, ESCO1, PARPBP, STAG2, STAG1, APTX, HLCS, COL19A1, SLF2, L3MBTL1, PDS5A, PDS5B, POU4F1,
THRB, CALCOCO1, COL27A1, KDM2A, PINK1, CEBPB, COL18A1, STAT6, MYCN, ARRB1, SETD3, HIC1, HMGN1, JUNB, SRF, COL10A1, MBD1, PARK7, MAF, SETDB1, CHEK1, SFPQ, MARCO, GLDN, COL6A5,
EMILIN1, COL17A1, COL21A1, COL28A1, FCN3, FCN2, FCN1, COL22A1, COL25A1, OTOL1, COLQ, SFTPD, COL26A1, COL8A2, CCBE1, ADIPOQ, CTHRC1, COLEC12, COLEC10, COLEC11, COL20A1, EDA, MBL2, SCARA3, WDR33,
COL6A6, COL23A1, C1QL1, C1QL2, C1QL3, C1QL4, C1QTNF8, C1QTNF9, C1QTNF2, C1QTNF3, C1QTNF1, C1QTNF6, C1QTNF7, C1QTNF5, MFRP, C1QC, EMILIN2, C1QTNF9B, EMID1, COL24A1, SFTPA2, SFTPA1, HMGN5, HMGN4, HMGN3,
HMGN2, NFE2L2, LOX, MBD4, RAD18, CAPN2

Set: macromolecular complex
A stable assembly of two or more macromolecules, i.e. proteins, nucleic acids, carbohydrates or lipids, in which the constituent parts function together. (Gene Ontology, GO_0032991)
